# negative regulation of MDA-5 signaling pathway

Organism: Rattus norvegicus
Source: Gene Ontology annotations
Aspect: biological process
Evidence codes: IEA electronic annotation; ISO sequence orthology; ISS sequence or structural similarity

Any process that stops, prevents, or reduces the frequency, rate or extent of the series of the MDA-5 signaling pathway.

Genes annotated directly (4):
- C1qbp (complement C1q binding protein): involved in, ISS; IEA; ISO
- Dhx58 (DEXH-box helicase 58): involved in, IEA; ISO
- Riok3 (RIO kinase 3): involved in, IEA; ISO
- Tkfc (triokinase and FMN cyclase): involved in, ISS; ISO

Identifier: GO:0039534
Synonyms: negative regulation of IFIH1 signaling pathway; negative regulation of MDA-5 signalling pathway; negative regulation of MDA5 signaling pathway; negative regulation of melanoma differentiation-associated gene 5 signaling pathway
Parent terms: is a negative regulation of cytoplasmic pattern recognition receptor signaling pathway; is a regulation of MDA-5 signaling pathway
Regulates: negatively regulates MDA-5 signaling pathway
